Relations of Homo sapiens FAM193B in curated interaction databases, through Pathway Commons

FAM193B interacts with ATXN1 (BioGRID/HPRD) [PMID 16713569]; CDC25A (IntAct/BioGRID) [PMID 21900206]; CNOT11 (IntAct/BioGRID) [PMID 32296183]; CUL3 (BioGRID) [PMID 26188516, 35563538]; EGLN3 (BioGRID) [PMID 26972000]; ELAVL1 (BioGRID) [PMID 19322201]; FBXW11 (BioGRID) [PMID 25515538]; GOLGA2 (IntAct/BioGRID) [PMID 25416956]; GPR183 (BioGRID) [PMID 26186194]; GSK3A (BioGRID) [PMID 20368287, 36779422]; GSK3B (IntAct/BioGRID) [PMID 20368287, 29568061, 36779422]; KCTD5 (BioGRID) [PMID 26188516]; LDOC1 (IntAct/BioGRID/HPRD) [PMID 16189514]; MAPK8 (IntAct/BioGRID) [PMID 21900206]; MEX3B (BioGRID) [PMID 29395067]; NAA40 (BioGRID) [PMID 33916271]; PKN2 (IntAct/BioGRID) [PMID 21900206]; S100A2 (BioGRID) [PMID 33961781]; SPANXN2 (IntAct/BioGRID) [PMID 32296183]; TDRKH (BioGRID) [PMID 33961781]; TOP3B (BioGRID) [PMID 35748872]; TRIM10 (IntAct/BioGRID) [PMID 26186194, 28514442, 33961781]; TRIM23 (IntAct/BioGRID) [PMID 25416956]; TRIM27 (IntAct/BioGRID) [PMID 25416956]; ZRANB1 (BioGRID) [PMID 35944360].